# microcephalic osteodysplastic primordial dwarfism type II

Organism: Rattus norvegicus
Source: Alliance of Genome Resources disease annotations
Evidence codes: IEA electronic annotation

An osteochondrodysplasia that is a form of microcephalic osteodysplastic primordial dwarfism that has material basis in homozygous or compound heterozygous mutation in the PCNT gene, encoding pericentrin, on chromosome 21q22. It is characterized by intrauterine growth retardation, severe proportionate short stature, and microcephaly.

Associated genes (1):
- Pcnt (pericentrin): implicated via orthology, IEA based on PCNT (Hsa), Pcnt (Mmu)

Identifier: DOID:0060609
Synonyms: Majewski osteodysplastic primordial dwarfism type II; microcephalic osteodysplastic primordial dwarfism, type 2; microcephalic osteodysplastic primordial dwarfism with tooth abnormalities; MOPD2; MOPD II; MOPDII
Parent terms: is a autosomal recessive disease; is a Microcephalic Osteodysplastic Primordial Dwarfism
